# Photosensitive Tonic-Clonic Seizures

Organism: Homo sapiens
Source: Harmonizome dataset DisGeNET Gene-Disease Associations
Set type: disease
Association: gene-disease associations curated from genetic association studies
Measurement: genetic association by data aggregation from genome-wide association and other genetic association studies

Generalized tonic-clonic seizures that are triggered by flashing or flickering light. (Human Phenotype Ontology, HP_0007207)

Genes (14):
CACNB4, CHD2, CILK1, CLCN2, CPLX1, EFHC1, GABRA1, GABRD, JRK, KCNQ3, SLC6A1, SLC9A6, STXBP1, TBC1D24

Link: https://www.disgenet.org/browser/0/1/0/C1846131
